NADP phosphatase activity
Macaca mulatta, Gene Ontology annotations

Catalysis of the reaction: H2O + NADP+ = NAD+ + phosphate.

Identifier: GO:0019178
Parent terms: is a phosphatase activity
Aspect: molecular function
Evidence codes: IEA electronic annotation

Genes annotated directly (1):
- NOCT (nocturnin): enables, IEA
